Disease: pyruvate decarboxylase deficiency
Species: Rattus norvegicus
Database: Rat Genome Database disease ontology annotations
Description: A carbohydrate metabolic disorder characterized by the buildup of lactic acid in the body and a variety of neurological problems and caused by a deficiency of one of the three enzymes in the pyruvate dehydrogenase complex.
Identifier: DOID:3649
Synonyms: ataxia with lactic acidosis; ataxia with lactic acidosis I; deficiency of pyruvic dehydrogenase; intermittent ataxia with abnormal pyruvate metabolism; intermittent ataxia with pyruvate dehydrogenase deficiency; intermittent ataxia with pyruvate dehydrogenase, or decarboxylase deficiency
Parent terms: is a carbohydrate metabolic disorder; is a mitochondrial metabolism disease; is a Pyruvate Metabolism, Inborn Errors; is a Metabolic Brain Diseases, Inborn; is a X-Linked Intellectual Developmental Disorders
Child terms with annotated genes: Phosphoenolpyruvate Carboxykinase Deficiency, Mitochondrial (1); Pyruvate Dehydrogenase E1 Alpha Deficiency (2); Pyruvate Dehydrogenase E3-Binding Protein Deficiency (1); Pyruvate Dehydrogenase E1-Beta Deficiency (1); Pyruvate Dehydrogenase E2 Deficiency (1)
Evidence codes: IMP mutant phenotype; ISO sequence orthology

Genes annotated directly (6):
- Dld (dihydrolipoamide dehydrogenase): ISO from ClinVar PMID:25741868
- Pdhx (pyruvate dehydrogenase complex, component X): ISO from ClinVar PMID:25741868
- Pdp1 (pyruvate dehydrogenase phosphatase catalytic subunit 1): ISO from OMIA PMID:15049576
- E4f1 (E4F transcription factor 1): ISO from ClinVar PMID:25741868
- Pdha1 (pyruvate dehydrogenase E1 subunit alpha 1): IMP PMID:20685142; ISO from OMIM; ISO from ClinVar PMID:10679936; 3 more
- Pdhb (pyruvate dehydrogenase E1 subunit beta): ISO from CTD PMID:15138885; ISO PMID:15138885; ISO from ClinVar PMID:17576681

Further genes annotated to more specific terms (2):
- Dlat (dihydrolipoamide S-acetyltransferase)
- Pck2 (phosphoenolpyruvate carboxykinase 2 (mitochondrial))
